Organism: Homo sapiens
Source: Orphanet rare diseases and associated genes

Associated genes (1):
- NKX6-2 (NK6 homeobox 2): disease-causing germline mutation(s), PMID:28575651

Disease: NKX6-2-related autosomal recessive hypomyelinating leukodystrophy
A rare leukodystrophy characterized by a spectrum of progressive neurologic manifestations comprising rapidly progressive early-onset nystagmus, spastic tetraplegia, and visual and hearing impairment, resulting in death in early childhood, as well as later onset of slowly progressive complex spastic ataxia with pyramidal and cerebellar symptoms and loss of developmental milestones. Brain imaging shows diffuse hypomyelination of the subcortical and deep white matter, cerebellar atrophy, and diffuse spinal cord volume loss.
Identifier: ORPHA:527497
Parent terms: is a Leukodystrophy; is a Autosomal recessive spastic ataxia; is a Rare syndromic intellectual disability without multiple congenital anomalies/dysmorphic syndrome
